Relations of Homo sapiens TPCN2 in curated interaction databases, through Pathway Commons

TPCN2 interacts with ACP2 (IntAct/BioGRID) [PMID 28514442]; ADRA1A (IntAct/BioGRID) [PMID 28298427]; AGBL5 (IntAct/BioGRID) [PMID 28514442, 33961781]; ANKRD27 (IntAct/BioGRID) [PMID 28514442, 33961781]; AP3B1 (IntAct/BioGRID) [PMID 28514442, 33961781]; AP3D1 (IntAct/BioGRID) [PMID 28514442, 33961781]; AP3S1 (IntAct/BioGRID) [PMID 28514442]; APEX1 (BioGRID) [PMID 28986522]; APPL1 (IntAct/BioGRID) [PMID 28514442, 33961781]; ARRB2 (IntAct/BioGRID) [PMID 28514442, 33961781]; B4GALT5 (IntAct/BioGRID) [PMID 28514442, 33961781]; BMPR1A (IntAct/BioGRID) [PMID 28514442, 33961781]; CD320 (IntAct/BioGRID) [PMID 28514442, 33961781]; CERK (IntAct/BioGRID) [PMID 28514442, 33961781]; CLCN3 (IntAct/BioGRID) [PMID 28514442, 33961781]; CSNK1G3 (IntAct/BioGRID) [PMID 28514442, 33961781]; DAGLB (IntAct/BioGRID) [PMID 28514442, 33961781]; DDX11L8 (IntAct/BioGRID) [PMID 28514442]; DENND6A (IntAct/BioGRID) [PMID 28514442, 33961781]; DIP2A (IntAct/BioGRID) [PMID 28514442, 33961781]; EBP (IntAct/BioGRID) [PMID 28514442]; EHD4 (IntAct/BioGRID) [PMID 28514442]; FBXO10 (IntAct/BioGRID) [PMID 28514442, 33961781]; FGFR1 (IntAct/BioGRID) [PMID 28514442, 33961781]; HAX1 (IntAct) [PMID 24188827].
TPCN2 interacts with HK3 (IntAct/BioGRID) [PMID 28514442]; HNRNPL (BioGRID) [PMID 28611215]; LRP10 (IntAct/BioGRID) [PMID 28514442, 33961781]; MAP2K7 (IntAct/BioGRID) [PMID 28514442, 33961781]; MTOR (IntAct) [PMID 23394946]; NDFIP1 (IntAct/BioGRID) [PMID 28514442, 33961781]; NOMO1 (IntAct/BioGRID) [PMID 28514442, 33961781]; NOMO3 (IntAct/BioGRID) [PMID 28514442]; NPC1 (BioGRID) [PMID 33144569]; OCRL (IntAct/BioGRID) [PMID 28514442, 33961781]; OR10H2 (BioGRID) [PMID 33961781]; OSBPL11 (BioGRID) [PMID 33961781]; PCDH9 (IntAct/BioGRID) [PMID 28514442, 33961781]; PI4K2A (IntAct/BioGRID) [PMID 28514442]; PTPRA (IntAct/BioGRID) [PMID 28514442, 33961781]; PTPRD (IntAct/BioGRID) [PMID 28514442]; RAB6B (IntAct/BioGRID) [PMID 28514442, 33961781]; RELT (IntAct/BioGRID) [PMID 28514442, 33961781]; RNF149 (IntAct/BioGRID) [PMID 28514442]; RRAGB (IntAct/BioGRID) [PMID 28514442, 33961781]; SNX17 (IntAct/BioGRID) [PMID 28514442]; STX6 (IntAct/BioGRID) [PMID 28514442, 33961781]; TLCD4 (IntAct/BioGRID) [PMID 28514442, 33961781]; TMEM154 (BioGRID) [PMID 33961781]; TPCN1 (IntAct) [PMID 21903581].
TPCN2 interacts with TRAPPC5 (IntAct/BioGRID) [PMID 28514442, 33961781]; TRAPPC8 (IntAct/BioGRID) [PMID 28514442, 33961781]; TRIM25 (BioGRID) [PMID 29117863]; TSR3 (IntAct/BioGRID) [PMID 28514442, 33961781]; TTYH1 (BioGRID) [PMID 33961781]; TVP23C (BioGRID) [PMID 33961781]; USP32 (IntAct/BioGRID) [PMID 28514442, 33961781]; USP8 (BioGRID) [PMID 33961781]; UXS1 (IntAct/BioGRID) [PMID 28514442, 33961781]; VAMP2 (IntAct/BioGRID) [PMID 28514442, 33961781]; VAMP3 (IntAct/BioGRID) [PMID 28514442, 33961781]; WDR11 (IntAct/BioGRID) [PMID 28514442, 33961781]; WDR44 (IntAct/BioGRID) [PMID 28514442, 33961781]; ZDHHC18 (IntAct/BioGRID) [PMID 28514442, 33961781]; ZRANB3 (IntAct/BioGRID) [PMID 28514442, 33961781].